Smooth muscle cell, Skin
Homo sapiens, CellMarker 2.0

Cell Ontology: CL:0000192
Papers: Single-cell transcriptomics combined with interstitial fluid proteomics defines cell type-specific immune regulation in atopic dermatitis. The Journal of allergy and clinical immunology 2020 (PMID 32344053) | Myofibroblast transcriptome indicates SFRP2 hi fibroblast progenitors in systemic sclerosis skin. Nature communications 2021 (PMID 34282151) | Anatomically distinct fibroblast subsets determine skin autoimmune patterns. Nature 2021 (PMID 34912121) | Single cell transcriptomic landscape of diabetic foot ulcers. Nature communications 2022 (PMID 35013299) | Endothelial Phospholipase Cγ2 Improves Outcomes of Diabetic Ischemic Limb Rescue Following VEGF Therapy. Diabetes 2022 (PMID 35192691)
Tissue: Skin
Condition: normal

Marker genes (5):
- DES (desmin): experiment (PMID 34282151)
- SMTN (smoothelin): experiment (PMID 34282151)
- TPM2 (tropomyosin 2): experiment (PMID 35192691)
- ACTA2 (actin alpha 2, smooth muscle): experiment (PMID 32344053, 34912121, 35013299, 35192691)
- TAGLN (transgelin): experiment (PMID 34912121, 35013299, 35192691)
